Gene list: LINC00629
Species: Homo sapiens
Database: Enrichr library lncHUB lncRNA Co-Expression
Set type: genes whose expression correlates most with the named gene across public RNA-seq samples
Resource: https://amp.pharm.mssm.edu/lnchub/

Genes (100):
- NDUFC1 (NADH:ubiquinone oxidoreductase subunit C1)
- NDN (necdin, MAGE family member)
- MGARP (mitochondria localized glutamic acid rich protein)
- MAGEL2 (MAGE family member L2)
- RILPL1 (Rab interacting lysosomal protein like 1)
- SPMIP5 (sperm microtubule inner protein 5)
- SERPINA5 (serpin family A member 5)
- CDKL3 (cyclin dependent kinase like 3)
- STAR (steroidogenic acute regulatory protein)
- MAMSTR (MEF2 activating motif and SAP domain containing transcriptional regulator)
- RNF14 (ring finger protein 14)
- ARMCX2 (armadillo repeat containing X-linked 2)
- CPEB4 (cytoplasmic polyadenylation element binding protein 4)
- B3GNT9 (UDP-GlcNAc:betaGal beta-1,3-N-acetylglucosaminyltransferase 9)
- CCN3 (cellular communication network factor 3)
- AKR1B1 (aldo-keto reductase family 1 member B)
- TBC1D19 (TBC1 domain family member 19)
- PEBP1 (phosphatidylethanolamine binding protein 1)
- PELO (pelota mRNA surveillance and ribosome rescue factor)
- ALKAL2 (ALK and LTK ligand 2)
- SMIM10L2B (small integral membrane protein 10 like 2B)
- ZNF75D (zinc finger protein 75D)
- SCARB1 (scavenger receptor class B member 1)
- UBXN6 (UBX domain protein 6)
- ANO4 (anoctamin 4)
- AS3MT (arsenite methyltransferase)
- RRAGB (Ras related GTP binding B)
- SIRT4 (sirtuin 4)
- FAM131C (family with sequence similarity 131 member C)
- PDE7B (phosphodiesterase 7B)
- NPTX2 (neuronal pentraxin 2)
- CREBL2 (cAMP responsive element binding protein like 2)
- TCEAL9 (transcription elongation factor A like 9)
- FDX1 (ferredoxin 1)
- ATP6V1D (ATPase H+ transporting V1 subunit D)
- SEMA6B (semaphorin 6B)
- IGDCC4 (immunoglobulin superfamily DCC subclass member 4)
- HSPA9 (heat shock protein family A (Hsp70) member 9)
- TMEM225B (transmembrane protein 225B)
- CYP17A1 (cytochrome P450 family 17 subfamily A member 1)
- CYP11A1 (cytochrome P450 family 11 subfamily A member 1)
- GSTA3 (glutathione S-transferase alpha 3)
- ZNF275 (zinc finger protein 275)
- SOAT1 (sterol O-acyltransferase 1)
- NDUFA5 (NADH:ubiquinone oxidoreductase subunit A5)
- PGRMC1 (progesterone receptor membrane component 1)
- CYP21A2 (cytochrome P450 family 21 subfamily A member 2)
- HSPA12A (heat shock protein family A (Hsp70) member 12A)
- KCNA4 (potassium voltage-gated channel subfamily A member 4)
- PEG3 (paternally expressed 3)
- NR5A1 (nuclear receptor subfamily 5 group A member 1)
- PRKACA (protein kinase cAMP-activated catalytic subunit alpha)
- TMEM38B (transmembrane protein 38B)
- BDH2 (3-hydroxybutyrate dehydrogenase 2)
- SH3BP5 (SH3 domain binding protein 5)
- RRAGD (Ras related GTP binding D)
- MCFD2 (multiple coagulation factor deficiency 2, ER cargo receptor complex subunit)
- HELQ (helicase, POLQ like)
- MTFR1L (mitochondrial fission regulator 1 like)
- SMIM10 (small integral membrane protein 10)
- BBS2 (Bardet-Biedl syndrome 2)
- ARSK (arylsulfatase family member K)
- DAB2 (DAB adaptor protein 2)
- PFKM (phosphofructokinase, muscle)
- ARHGAP24 (Rho GTPase activating protein 24)
- BBS12 (Bardet-Biedl syndrome 12)
- KIAA1191 (KIAA1191)
- ZBED8 (zinc finger BED-type containing 8)
- USP51 (ubiquitin specific peptidase 51)
- MAP3K15 (mitogen-activated protein kinase kinase kinase 15)
- CYB5B (cytochrome b5 type B)
- JAZF1 (JAZF zinc finger 1)
- SMIM10L2A (small integral membrane protein 10 like 2A)
- MXRA7 (matrix remodeling associated 7)
- ASB4 (ankyrin repeat and SOCS box containing 4)
- KLHDC8B (kelch domain containing 8B)
- CIMIP2B (ciliary microtubule inner protein 2B)
- PLBD2 (phospholipase B domain containing 2)
- MOCS2 (molybdenum cofactor synthesis 2)
- ARMCX1 (armadillo repeat containing X-linked 1)
- ISCU (iron-sulfur cluster assembly enzyme)
- SRRM3 (serine/arginine repetitive matrix 3)
- PDE2A (phosphodiesterase 2A)
- BEX3 (brain expressed X-linked 3)
- CHIC1 (cysteine rich hydrophobic domain 1)
- EDA (ectodysplasin A)
- ING2 (inhibitor of growth family member 2)
- FAM43B (family with sequence similarity 43 member B)
- GRAMD1B (GRAM domain containing 1B)
- AMHR2 (anti-Mullerian hormone receptor type 2)
- TAFA4 (TAFA chemokine like family member 4)
- FDXR (ferredoxin reductase)
- EID2B (EP300 interacting inhibitor of differentiation 2B)
- LONP1 (lon peptidase 1, mitochondrial)
- BORCS7-ASMT (BORCS7-ASMT readthrough (NMD candidate))
- SPART (spartin)
- KCNK3 (potassium two pore domain channel subfamily K member 3)
- EDA2R (ectodysplasin A2 receptor)
- ARHGEF40 (Rho guanine nucleotide exchange factor 40)
- TSPAN12 (tetraspanin 12)
